# stomach disease

Organism: Rattus norvegicus
Source: Alliance of Genome Resources disease annotations
Further genes annotated only to more specific terms: 372
Evidence codes: IAGP association of genotype and phenotype; IDA direct assay; IEA electronic annotation; IEP expression pattern

A gastrointestinal system disease that is located in the stomach.

Associated genes (10):
- Calca (calcitonin-related polypeptide alpha): implicated, IDA PMID:19900492
- Cdkn1a (cyclin-dependent kinase inhibitor 1A): marker, IEP PMID:23890812
- Fgfr2 (fibroblast growth factor receptor 2): implicated via orthology, IEA based on FGFR2 (Hsa)
- Kcnq1 (potassium voltage-gated channel subfamily Q member 1): implicated, IAGP (Kcnq1<dfk>) PMID:16368876; IAGP PMID:16368876
- Muc5ac (mucin 5AC, oligomeric mucus/gel-forming): implicated, IDA PMID:23200466
- Pten (phosphatase and tensin homolog): marker, IEP PMID:14525948
- RT1-B (RT1 class II, locus B): implicated via orthology, IEA based on HLA-DQB1 (Hsa)
- RT1-Bb (RT1 class II, locus Bb): implicated via orthology, IEA based on HLA-DQB1 (Hsa)
- Tff1 (trefoil factor 1): marker, IEP PMID:11903739
- Tlr9 (toll-like receptor 9): implicated via orthology, IEA based on TLR9 (Hsa)

Identifier: DOID:76
Synonyms: gastric disease; gastric diseases; gastropathy; stomach diseases; stomach disorder
Parent terms: is a gastrointestinal system disease
Child terms with annotated genes: autoimmune gastritis (1); Zollinger-Ellison syndrome (3); functional gastric disease (6); gastroparesis (1); hiatus hernia (14); gastric outlet obstruction (1); gastritis (29); Cronkhite-Canada syndrome (29); peptic ulcer disease (74); Stomach Neoplasms (264)
